# TG(20:5(5Z,8Z,11Z,14Z,17Z)/20:4(5Z,8Z,11Z,14Z)/20:5(5Z,8Z,11Z,14Z,17Z))

Organism: Homo sapiens
Source: Harmonizome dataset HMDB Metabolites of Enzymes
Set type: metabolite
Association: protein-metabolite associations by manual literature curation
Measurement: association by literature curation

Genes (34):
APOA1, APOA4, APOA5, APOB, APOC3, APOE, CD36, CEL, CES1, CETP, CPT1A, CPT1B, CPT2, DGAT1, DGAT2, LIPA, LIPC, LIPE, LIPF, LIPG, LPL, MGLL, MOGAT1, MOGAT2, MOGAT3,
MTTP, P4HB, PLB1, PNLIP, PNLIPRP1, PNLIPRP2, PNPLA3, PNPLA4, SLC27A1

Link: http://www.hmdb.ca/metabolites/HMDB55761
